# optic ganglion

Organism: Homo sapiens
Source: Harmonizome dataset TISSUES Text-mining Tissue Protein Expression Evidence Scores
Set type: tissue
Association: protein-tissue associations from automated text-mining of biomedical literature
Measurement: association by text-mining

Genes (8):
- TTL (tubulin tyrosine ligase)
- PALS1 (protein associated with LIN7 1, MAGUK p55 family member)
- GRK1 (G protein-coupled receptor kinase 1)
- SLC1A5 (solute carrier family 1 member 5)
- ABCG4 (ATP binding cassette subfamily G member 4)
- RHO (rhodopsin)
- TJP1 (tight junction protein 1)
- BCHE (butyrylcholinesterase)
